Organism: Homo sapiens
Source: miEAA, GO Annotations indirect mature

microRNAs (23):
hsa-miR-1228-3p, hsa-miR-1247-3p, hsa-miR-1281, hsa-miR-150-5p, hsa-miR-186-3p, hsa-miR-25-5p, hsa-miR-4327, hsa-miR-4468, hsa-miR-455-3p, hsa-miR-4698, hsa-miR-4731-5p, hsa-miR-4756-3p, hsa-miR-4800-3p, hsa-miR-5089-5p, hsa-miR-552-3p, hsa-miR-5589-5p, hsa-miR-619-5p, hsa-miR-6499-3p, hsa-miR-6504-3p, hsa-miR-6506-5p, hsa-miR-6516-5p, hsa-miR-6778-3p, hsa-miR-7151-3p

microRNA set: positive regulation of synaptic vesicle recycling (GO:1903423)
